Gene list: exploration
Species: Homo sapiens
Database: Harmonizome dataset GeneRIF Biological Term Annotations
Set type: biological term
Association: gene-biological term associations from literature-supported statements describing functions of genes
Measurement: association by literature curation

Genes (42):
- ADRB2 (adrenoceptor beta 2)
- ALDH1A1 (aldehyde dehydrogenase 1 family member A1)
- AR (androgen receptor)
- ATP1A3 (ATPase Na+/K+ transporting subunit alpha 3)
- ATXN2 (ataxin 2)
- ATXN3 (ataxin 3)
- CASR (calcium sensing receptor)
- CAT (catalase)
- CD59 (CD59 molecule (CD59 blood group))
- CDKN2A (cyclin dependent kinase inhibitor 2A)
- COMT (catechol-O-methyltransferase)
- CRP (C-reactive protein)
- DPP3 (dipeptidyl peptidase 3)
- ERBB2 (erb-b2 receptor tyrosine kinase 2)
- FMR1 (fragile X messenger ribonucleoprotein 1)
- HIF1A (hypoxia inducible factor 1 subunit alpha)
- KITLG (KIT ligand)
- KSR1 (kinase suppressor of ras 1)
- LAMTOR2 (late endosomal/lysosomal adaptor, MAPK and MTOR activator 2)
- LBP (lipopolysaccharide binding protein)
- NNMT (nicotinamide N-methyltransferase)
- OPA1 (OPA1 mitochondrial dynamin like GTPase)
- OPRM1 (opioid receptor mu 1)
- PRSS8 (serine protease 8)
- PSMB10 (proteasome 20S subunit beta 10)
- RSPO1 (R-spondin 1)
- RYR3 (ryanodine receptor 3)
- SATB2 (SATB homeobox 2)
- SH3GL2 (SH3 domain containing GRB2 like 2, endophilin A1)
- SIRT1 (sirtuin 1)
- SLC6A4 (solute carrier family 6 member 4)
- ST14 (ST14 transmembrane serine protease matriptase)
- TAF1 (TATA-box binding protein associated factor 1)
- TCF7L2 (transcription factor 7 like 2)
- TFPI (tissue factor pathway inhibitor)
- TGFB1 (transforming growth factor beta 1)
- TNFRSF12A (TNF receptor superfamily member 12A)
- TNFSF12 (TNF superfamily member 12)
- TRIM63 (tripartite motif containing 63)
- ZBTB34 (zinc finger and BTB domain containing 34)
- ZNRF3 (zinc and ring finger 3)
- ZP3 (zona pellucida glycoprotein 3)
